GO term: serine protease inhibitor complex
Species: Bos taurus
Database: Gene Ontology annotations
Description: A heterodimeric protein complex that contains a serine protease inhibitor and a protease; formation of the complex inhibits serine protease activity.
Identifier: GO:0097180
Synonyms: serine-type endopeptidase inhibitor complex; serpin complex
Parent terms: is a protease inhibitor complex
Child terms with annotated genes: protein C inhibitor-TMPRSS7 complex (1); protein C inhibitor-TMPRSS11E complex (1); protein C inhibitor-PLAT complex (1); protein C inhibitor-PLAU complex (1); protein C inhibitor-thrombin complex (1); protein C inhibitor-KLK3 complex (1); protein C inhibitor-plasma kallikrein complex (1); protein C inhibitor-coagulation factor V complex (1); protein C inhibitor-coagulation factor Xa complex (1); protein C inhibitor-coagulation factor XI complex (1)
Aspect: cellular component
Evidence codes: IDA direct assay; IEA electronic annotation

Genes annotated directly (5):
- KLK8 (kallikrein related peptidase 8): part of, IEA
- P00766: part of, IDA PMID:4338
- P00974: part of, IDA PMID:21245536; IDA PMID:4338
- PLAU (plasminogen activator, urokinase): part of, IEA
- PRSS1 (cationic trypsin): part of, IDA PMID:21245536; IDA PMID:4338

Further genes annotated to more specific terms (1):
- SERPINA5 (serpin family A member 5)
